Phenotype: Hypogonadotropic hypogonadism
Species: Homo sapiens
Database: Human Phenotype Ontology gene annotations
Description: Hypogonadotropic hypogonadism is characterized by reduced function of the gonads (testes in males or ovaries in females) and results from the absence of the gonadal stimulating pituitary hormones: follicle stimulating hormone (FSH) and luteinizing hormone (LH).
Identifier: HP:0000044
Synonyms: Hypogonadotrophic hypogonadism; Low gonadotropins (secondary hypogonadism)
Parent terms: is a Hypogonadism

Genes with this phenotype in their diseases (180):
- AIP: Prolactinoma (ORPHA:2965, very frequent); Acromegaly (ORPHA:963, frequent)
- AKT1: Meningioma (ORPHA:2495, frequent)
- ANK1: 8p11.2 deletion syndrome (ORPHA:251066, very frequent)
- ANOS1: hypogonadotropic hypogonadism 7 with or without anosmia (OMIM:146110, 2/2); hypogonadotropic hypogonadism 1 with or without anosmia (OMIM:308700); Kallmann syndrome (ORPHA:478, very frequent)
- AXL: hypogonadotropic hypogonadism 7 with or without anosmia (OMIM:146110, 2/2)
- BAP1: Meningioma (ORPHA:2495, frequent)
- BAZ1B: Williams syndrome (ORPHA:904, occasional)
- BMP2: hemochromatosis type 1 (OMIM:235200)
- BMP6: Symptomatic form of HFE-related hemochromatosis (ORPHA:465508, occasional)
- BRAF: Craniopharyngioma (ORPHA:54595, frequent); Noonan syndrome (ORPHA:648, very frequent)
- BUD23: Williams syndrome (ORPHA:904, occasional)
- CBL: Noonan syndrome (ORPHA:648, very frequent)
- CBX2 (chromobox 2): 46,XY complete gonadal dysgenesis (ORPHA:242, very frequent)
- CCDC141: hypogonadotropic hypogonadism 7 with or without anosmia (OMIM:146110, 2/2); Kallmann syndrome (ORPHA:478, very frequent)
- CDH23: Prolactinoma (ORPHA:2965, very frequent); TSH-secreting pituitary adenoma (ORPHA:91347, frequent)
- CHD4: Sifrim-Hitz-Weiss syndrome (OMIM:617159, 3/4)
- CHD7 (chromodomain helicase DNA binding protein 7): Normosmic congenital hypogonadotropic hypogonadism (ORPHA:432, very frequent); hypogonadotropic hypogonadism 5 with or without anosmia (OMIM:612370); CHARGE syndrome (ORPHA:138, very frequent); 3 more
- CLIP2: Williams syndrome (ORPHA:904, occasional)
- COL25A1: Congenital fibrosis of extraocular muscles (ORPHA:45358, occasional)
- CPE: BDV syndrome (OMIM:619326, 2/4)
- CTDP1 (CTD phosphatase 1): congenital cataracts-facial dysmorphism-neuropathy syndrome (OMIM:604168); Congenital cataracts-facial dysmorphism-neuropathy syndrome (ORPHA:48431, very frequent)
- CTNNB1: Craniopharyngioma (ORPHA:54595, frequent)
- CYP19A1: Aromatase excess syndrome (ORPHA:178345, frequent)
- DCAF17: Woodhouse-Sakati syndrome (OMIM:241080, 1/1)
- DCC: Familial congenital mirror movements (ORPHA:238722, very rare); Kallmann syndrome (ORPHA:478, very frequent)
- DHH: 46,XY complete gonadal dysgenesis (ORPHA:242, very frequent)
- DHX37: 46,XY complete gonadal dysgenesis (ORPHA:242, very frequent)
- DMRT1: 46,XY complete gonadal dysgenesis (ORPHA:242, very frequent)
- DMXL2: polyendocrine-polyneuropathy syndrome (OMIM:616113, 3/3); Polyendocrine-polyneuropathy syndrome (ORPHA:453533, frequent)
- DNAJC30: Williams syndrome (ORPHA:904, occasional)
- DNAL4: Familial congenital mirror movements (ORPHA:238722, very rare)
- DUSP6: Normosmic congenital hypogonadotropic hypogonadism (ORPHA:432, very frequent); hypogonadotropic hypogonadism 19 with or without anosmia (OMIM:615269, 5/5); hypogonadotropic hypogonadism 7 with or without anosmia (OMIM:146110, 2/2); 1 more
- EIF4H: Williams syndrome (ORPHA:904, occasional)
- ELN: Williams syndrome (ORPHA:904, occasional)
- EMX2: Normosmic congenital hypogonadotropic hypogonadism (ORPHA:432, very frequent); Kallmann syndrome (ORPHA:478, very frequent)
- FEZF1: hypogonadotropic hypogonadism 7 with or without anosmia (OMIM:146110, 2/2); Kallmann syndrome (ORPHA:478, very frequent)
- FGF17: Normosmic congenital hypogonadotropic hypogonadism (ORPHA:432, very frequent); hypogonadotropic hypogonadism 7 with or without anosmia (OMIM:146110, 2/2); Kallmann syndrome (ORPHA:478, very frequent)
- FGF8: Normosmic congenital hypogonadotropic hypogonadism (ORPHA:432, very frequent); hypogonadotropic hypogonadism 6 with or without anosmia (OMIM:612702, 5/8); hypogonadotropic hypogonadism 7 with or without anosmia (OMIM:146110, 2/2); 1 more
- FGFR1: Normosmic congenital hypogonadotropic hypogonadism (ORPHA:432, very frequent); hypogonadotropic hypogonadism 2 with or without anosmia (OMIM:147950); hypogonadotropic hypogonadism 7 with or without anosmia (OMIM:146110, 2/2); 1 more
- FKBP6: Williams syndrome (ORPHA:904, occasional)
- FLRT3: hypogonadotropic hypogonadism 7 with or without anosmia (OMIM:146110, 2/2); Kallmann syndrome (ORPHA:478, very frequent)
- FOXA2: Combined pituitary hormone deficiencies, genetic forms (ORPHA:95494, frequent)
- FSHB: Isolated follicle stimulating hormone deficiency (ORPHA:52901, very frequent)
- GJB2: Keratoderma hereditarium mutilans (ORPHA:494, frequent)
- GLI2: Combined pituitary hormone deficiencies, genetic forms (ORPHA:95494, frequent); postaxial polydactyly-anterior pituitary anomalies-facial dysmorphism syndrome (OMIM:615849, 1/1)
- GNRH1: Normosmic congenital hypogonadotropic hypogonadism (ORPHA:432, very frequent); hypogonadotropic hypogonadism 12 with or without anosmia (OMIM:614841); hypogonadotropic hypogonadism 7 with or without anosmia (OMIM:146110, 2/2)
- GNRHR: Normosmic congenital hypogonadotropic hypogonadism (ORPHA:432, very frequent); hypogonadotropic hypogonadism 7 with or without anosmia (OMIM:146110, 2/2)
- GPR101: Acromegaly (ORPHA:963, frequent)
- GTF2I: Williams syndrome (ORPHA:904, occasional)
- GTF2IRD1: Williams syndrome (ORPHA:904, occasional)
- GTF2IRD2 (GTF2I repeat domain containing 2): Williams syndrome (ORPHA:904, occasional)
- HDAC8: Wilson-Turner syndrome (ORPHA:3459, frequent)
- HERC2: Prader-Willi syndrome (OMIM:176270, very frequent)
- HESX1: Hypothyroidism due to deficient transcription factors involved in pituitary development or function (ORPHA:226307, occasional); Combined pituitary hormone deficiencies, genetic forms (ORPHA:95494, frequent); Kallmann syndrome (ORPHA:478, very frequent)
- HFE: hemochromatosis type 1 (OMIM:235200); Symptomatic form of HFE-related hemochromatosis (ORPHA:465508, occasional)
- HJV: hemochromatosis type 2A (OMIM:602390, 6/7)
- HS6ST1: Normosmic congenital hypogonadotropic hypogonadism (ORPHA:432, very frequent); hypogonadotropic hypogonadism 7 with or without anosmia (OMIM:146110, 2/2); Kallmann syndrome (ORPHA:478, very frequent)
- IL17RD: Kallmann syndrome (ORPHA:478, very frequent)
- KIF21A: Congenital fibrosis of extraocular muscles (ORPHA:45358, occasional)
- KISS1: Normosmic congenital hypogonadotropic hypogonadism (ORPHA:432, very frequent); hypogonadotropic hypogonadism 13 with or without anosmia (OMIM:614842); hypogonadotropic hypogonadism 7 with or without anosmia (OMIM:146110, 2/2)
- KISS1R: Normosmic congenital hypogonadotropic hypogonadism (ORPHA:432, very frequent); hypogonadotropic hypogonadism 8 with or without anosmia (OMIM:614837, 6/6); hypogonadotropic hypogonadism 7 with or without anosmia (OMIM:146110, 2/2)
- KRAS: Noonan syndrome (ORPHA:648, very frequent)
- LAS1L: Wilson-Turner syndrome (ORPHA:3459, frequent)
- LHB (luteinizing hormone subunit beta): hypogonadotropic hypogonadism 23 with or without anosmia (OMIM:228300)
- LHX3: Hypothyroidism due to deficient transcription factors involved in pituitary development or function (ORPHA:226307, occasional)
- LHX4: Hypothyroidism due to deficient transcription factors involved in pituitary development or function (ORPHA:226307, occasional); Combined pituitary hormone deficiencies, genetic forms (ORPHA:95494, frequent)
- LIG3: Mitochondrial neurogastrointestinal encephalomyopathy (ORPHA:298, occasional)
- LIMK1 (LIM domain kinase 1): Williams syndrome (ORPHA:904, occasional)
- LZTR1 (leucine zipper like post translational regulator 1): Noonan syndrome (ORPHA:648, very frequent)
- MAGEL2: Prader-Willi syndrome (OMIM:176270, very frequent); Prader-Willi syndrome due to paternal deletion of 15q11q13 type 2 (ORPHA:177904, frequent); Prader-Willi syndrome due to paternal deletion of 15q11q13 type 1 (ORPHA:177901, frequent); 2 more
- MAP3K1: 46,XY complete gonadal dysgenesis (ORPHA:242, very frequent)
- MEN1: Prolactinoma (ORPHA:2965, very frequent)
- METTL27 (methyltransferase like 27): Williams syndrome (ORPHA:904, occasional)
- MKRN3: Prader-Willi syndrome (OMIM:176270, very frequent)
- MKRN3-AS1: Prader-Willi syndrome (OMIM:176270, very frequent)
- MRAS: Noonan syndrome (ORPHA:648, very frequent)
- MT-CO1 (mitochondrially encoded cytochrome c oxidase I): MELAS (ORPHA:550, very rare)
- MT-CO2: MELAS (ORPHA:550, very rare)
- MT-CO3: MELAS (ORPHA:550, very rare)
- MT-ND1: MELAS (ORPHA:550, very rare)
- MT-ND4: MELAS (ORPHA:550, very rare)
- MT-ND5 (mitochondrially encoded NADH dehydrogenase 5): MELAS (ORPHA:550, very rare)
- MT-ND6: MELAS (ORPHA:550, very rare)
- MT-TF: MELAS (ORPHA:550, very rare)
- MT-TH (mitochondrially encoded tRNA histidine): MELAS (ORPHA:550, very rare)
- MT-TL1: MELAS (ORPHA:550, very rare)
- MT-TQ: MELAS (ORPHA:550, very rare)
- MT-TS1: MELAS (ORPHA:550, very rare)
- MT-TS2: MELAS (ORPHA:550, very rare)
- MT-TW: MELAS (ORPHA:550, very rare)
- NCF1: Williams syndrome (ORPHA:904, occasional)
- NDN: Prader-Willi syndrome due to paternal deletion of 15q11q13 type 2 (ORPHA:177904, frequent); Prader-Willi syndrome due to paternal deletion of 15q11q13 type 1 (ORPHA:177901, frequent); Prader-Willi syndrome due to imprinting mutation (ORPHA:177910, very rare); 1 more
- NDNF: Kallmann syndrome (ORPHA:478, very frequent)
- NF2 (NF2, moesin-ezrin-radixin like (MERLIN) tumor suppressor): Meningioma (ORPHA:2495, frequent)
- NHLH2: Normosmic congenital hypogonadotropic hypogonadism (ORPHA:432, very frequent)
- NPAP1: Prader-Willi syndrome (OMIM:176270, very frequent)
- NR0B1: X-linked adrenal hypoplasia congenita (ORPHA:95702, frequent); X-linked adrenal hypoplasia congenita (OMIM:300200); 46,XY complete gonadal dysgenesis (ORPHA:242, very frequent)
- NR5A1: 46,XY complete gonadal dysgenesis (ORPHA:242, very frequent)
- NRAS: Noonan syndrome (ORPHA:648, very frequent)
- NSMF: Normosmic congenital hypogonadotropic hypogonadism (ORPHA:432, very frequent); hypogonadotropic hypogonadism 9 with or without anosmia (OMIM:614838); hypogonadotropic hypogonadism 7 with or without anosmia (OMIM:146110, 2/2)
- NTN1: Familial congenital mirror movements (ORPHA:238722, very rare)
- OCA2: Prader-Willi syndrome due to paternal deletion of 15q11q13 type 2 (ORPHA:177904, frequent); Prader-Willi syndrome due to paternal deletion of 15q11q13 type 1 (ORPHA:177901, frequent); Prader-Willi syndrome due to maternal uniparental disomy of chromosome 15 (ORPHA:98754, frequent)
- OTX2: Combined pituitary hormone deficiencies, genetic forms (ORPHA:95494, frequent)
- PCSK1: obesity due to prohormone convertase I deficiency (OMIM:600955, 1/1)
- PDGFB (platelet derived growth factor subunit B): Meningioma (ORPHA:2495, frequent)
- PHOX2A (paired like homeobox 2A): Congenital fibrosis of extraocular muscles (ORPHA:45358, occasional)
- PIK3CA: Meningioma (ORPHA:2495, frequent)
- PLXND1: Moebius syndrome (ORPHA:570, occasional)
- PMM2: PMM2-CDG (ORPHA:79318, occasional)
- PNPLA6 (patatin like domain 6, lysophospholipase): Oliver-McFarlane syndrome (OMIM:275400); Ataxia-hypogonadism-choroidal dystrophy syndrome (ORPHA:1180, very frequent); Cerebellar ataxia-hypogonadism syndrome (ORPHA:1173, very frequent); 1 more
- POLA1: X-linked intellectual disability, van Esch type (OMIM:301030, 5/9)
- POLG: Mitochondrial neurogastrointestinal encephalomyopathy (ORPHA:298, occasional)
- POLR3A: Tremor-ataxia-central hypomyelination syndrome (ORPHA:447896, frequent); Wiedemann-Rautenstrauch syndrome (ORPHA:3455, frequent); leukodystrophy, hypomyelinating, 7, with or without oligodontia and/or hypogonadotropic hypogonadism (OMIM:607694, 7/18)
- POLR3B (RNA polymerase III subunit B): leukodystrophy, hypomyelinating, 8, with or without oligodontia and/or hypogonadotropic hypogonadism (OMIM:614381, 5/7); leukodystrophy, hypomyelinating, 7, with or without oligodontia and/or hypogonadotropic hypogonadism (OMIM:607694, 7/18)
- POLR3K: leukodystrophy, hypomyelinating, 21 (OMIM:619310, 1/2)
- POU1F1: Hypothyroidism due to deficient transcription factors involved in pituitary development or function (ORPHA:226307, occasional); Combined pituitary hormone deficiencies, genetic forms (ORPHA:95494, frequent)
- PRDM13: cerebellar dysfunction, impaired intellectual development, and hypogonadotropic hypogonadism (OMIM:619761, 1/3)
- PROK2: Normosmic congenital hypogonadotropic hypogonadism (ORPHA:432, very frequent); hypogonadotropic hypogonadism 4 with or without anosmia (OMIM:610628); hypogonadotropic hypogonadism 7 with or without anosmia (OMIM:146110, 2/2); 1 more
- PROKR2: Normosmic congenital hypogonadotropic hypogonadism (ORPHA:432, very frequent); hypogonadotropic hypogonadism 3 with or without anosmia (OMIM:244200); hypogonadotropic hypogonadism 7 with or without anosmia (OMIM:146110, 2/2); 1 more
- PROP1: Hypothyroidism due to deficient transcription factors involved in pituitary development or function (ORPHA:226307, occasional); Combined pituitary hormone deficiencies, genetic forms (ORPHA:95494, frequent); Non-acquired panhypopituitarism (ORPHA:90695, frequent)
- PTCH1: Gorlin syndrome (ORPHA:377, occasional)
- PTCH2: Gorlin syndrome (ORPHA:377, occasional)
- PTPN11: Noonan syndrome (ORPHA:648, very frequent)
- PWAR1: Prader-Willi syndrome (OMIM:176270, very frequent)
- PWRN1: Prader-Willi syndrome (OMIM:176270, very frequent)
- RAB3GAP1: Cataract-intellectual disability-hypogonadism syndrome (ORPHA:1387, very frequent); Martsolf Syndrome 2 (OMIM:619420, 1/1)
- RAB3GAP2: Martsolf syndrome 1 (OMIM:212720); Cataract-intellectual disability-hypogonadism syndrome (ORPHA:1387, very frequent)
- RAD51: Familial congenital mirror movements (ORPHA:238722, very rare)
- RAF1 (Raf-1 proto-oncogene, serine/threonine kinase): Noonan syndrome (ORPHA:648, very frequent)
- RASA2: Noonan syndrome (ORPHA:648, very frequent)
- RBM28: ANE syndrome (ORPHA:157954, frequent); ANE syndrome (OMIM:612079, 5/5)
- REV3L: Moebius syndrome (ORPHA:570, occasional)
- RFC2: Williams syndrome (ORPHA:904, occasional)
- RIT1 (Ras like without CAAX 1): Noonan syndrome (ORPHA:648, very frequent)
- RNF216: cerebellar ataxia-hypogonadism syndrome (OMIM:212840, 1/12); Cerebellar ataxia-hypogonadism syndrome (ORPHA:1173, very frequent)
- RNU4ATAC: Roifman syndrome (ORPHA:353298, frequent)
- RRAS: Noonan syndrome (ORPHA:648, very frequent)
- RRAS2: Noonan syndrome (ORPHA:648, very frequent)
- RRM2B: Mitochondrial neurogastrointestinal encephalomyopathy (ORPHA:298, occasional)
- SEMA3A: hypogonadotropic hypogonadism 7 with or without anosmia (OMIM:146110, 2/2); Kallmann syndrome (ORPHA:478, very frequent)
- SEMA3E: CHARGE syndrome (ORPHA:138, very frequent); hypogonadotropic hypogonadism 7 with or without anosmia (OMIM:146110, 2/2)
- SIM1 (SIM bHLH transcription factor 1): SIM1-related Prader-Willi-like syndrome (ORPHA:398079, frequent)
- SIX6: anophthalmia/microphthalmia-esophageal atresia syndrome (OMIM:206900)
- SMARCB1: Meningioma (ORPHA:2495, frequent)
- SMARCE1 (SWI/SNF related BAF chromatin remodeling complex subunit E1): Meningioma (ORPHA:2495, frequent)
- SMCHD1: arhinia, choanal atresia, and microphthalmia (OMIM:603457, 17/40); Hyposmia-nasal and ocular hypoplasia-hypogonadotropic hypogonadism syndrome (ORPHA:2250, frequent)
- SMO: Meningioma (ORPHA:2495, frequent)
- SNHG14: Prader-Willi syndrome (OMIM:176270, very frequent)
- SNORD115-1 (small nucleolar RNA, C/D box 115-1): Prader-Willi syndrome (OMIM:176270, very frequent)
- SNORD116-1: Prader-Willi syndrome (OMIM:176270, very frequent)
- SNRPN (small nuclear ribonucleoprotein polypeptide N): Prader-Willi syndrome due to paternal deletion of 15q11q13 type 2 (ORPHA:177904, frequent); Prader-Willi syndrome due to paternal deletion of 15q11q13 type 1 (ORPHA:177901, frequent); Prader-Willi syndrome due to imprinting mutation (ORPHA:177910, very rare); 2 more
- SOS1: Noonan syndrome (ORPHA:648, very frequent)
- SOS2: Noonan syndrome (ORPHA:648, very frequent)
- SOX10: hypogonadotropic hypogonadism 7 with or without anosmia (OMIM:146110, 2/2); Kallmann syndrome (ORPHA:478, very frequent)
- SOX2: anophthalmia/microphthalmia-esophageal atresia syndrome (OMIM:206900)
- SOX3: Non-acquired panhypopituitarism (ORPHA:90695, frequent)
- SOX9: 46,XY complete gonadal dysgenesis (ORPHA:242, very frequent)
- SPRED2: Noonan syndrome (ORPHA:648, very frequent)
- SPRY4 (sprouty RTK signaling antagonist 4): Normosmic congenital hypogonadotropic hypogonadism (ORPHA:432, very frequent); hypogonadotropic hypogonadism 17 with or without anosmia (OMIM:615266); hypogonadotropic hypogonadism 7 with or without anosmia (OMIM:146110, 2/2); 1 more
- SRA1: hypogonadotropic hypogonadism 7 with or without anosmia (OMIM:146110, 2/2)
- SRY (sex determining region Y): 46,XY complete gonadal dysgenesis (ORPHA:242, very frequent)
- STX1A: Williams syndrome (ORPHA:904, occasional)
- SUFU: Meningioma (ORPHA:2495, frequent); Gorlin syndrome (ORPHA:377, occasional)
- TAC3: Normosmic congenital hypogonadotropic hypogonadism (ORPHA:432, very frequent); hypogonadotropic hypogonadism 10 with or without anosmia (OMIM:614839); hypogonadotropic hypogonadism 7 with or without anosmia (OMIM:146110, 2/2)
- TACR3: Normosmic congenital hypogonadotropic hypogonadism (ORPHA:432, very frequent); hypogonadotropic hypogonadism 11 with or without anosmia (OMIM:614840); hypogonadotropic hypogonadism 7 with or without anosmia (OMIM:146110, 2/2); 1 more
- TBL2: Williams syndrome (ORPHA:904, occasional)
- TCF12: hypogonadotropic hypogonadism 26 with or without anosmia (OMIM:619718)
- TERT: Meningioma (ORPHA:2495, frequent)
- TFR2: TFR2-related hemochromatosis (ORPHA:225123, occasional); hemochromatosis type 3 (OMIM:604250)
- TMEM270: Williams syndrome (ORPHA:904, occasional)
- TP63: ectrodactyly, ectodermal dysplasia, and cleft lip-palate syndrome 3 (OMIM:604292)
- TRAF7: Meningioma (ORPHA:2495, frequent)
- TUBA1A: Congenital fibrosis of extraocular muscles (ORPHA:45358, occasional)
- TUBB2B: Congenital fibrosis of extraocular muscles (ORPHA:45358, occasional)
- TUBB3 (tubulin beta 3 class III): Congenital fibrosis of extraocular muscles (ORPHA:45358, occasional)
- TYMP: Mitochondrial neurogastrointestinal encephalomyopathy (ORPHA:298, occasional)
- VPS37D: Williams syndrome (ORPHA:904, occasional)
- WDR11: Normosmic congenital hypogonadotropic hypogonadism (ORPHA:432, very frequent); hypogonadotropic hypogonadism 7 with or without anosmia (OMIM:146110, 2/2); hypogonadotropic hypogonadism 14 with or without anosmia (OMIM:614858, 6/7); 1 more
- WT1 (WT1 transcription factor): 46,XY complete gonadal dysgenesis (ORPHA:242, very frequent)
- ZFX: intellectual developmental disorder, X-linked, syndromic 37 (OMIM:301118, 1/11)

Genes in whose patients this phenotype was looked for and not seen (1):
- LGR4 (leucine rich repeat containing G protein-coupled receptor 4): delayed puberty, self-limited (OMIM:619613, 0/6)
